brain (part 3 of 5)
Danio rerio, ZFIN single-gene phenotypes, by affected structure or process

Cavitated compound organ which is comprised of gray and white matter and surrounds the cerebral ventricular system.

Identifier: ZFA:0000008
Parent terms: is a anatomical entity; is a cavitated compound organ; part of central nervous system
Child terms with annotated genes: hindbrain (705); midbrain hindbrain boundary (203); brain vasculature (94); forebrain (661); midbrain (517); forebrain midbrain boundary (6); choroid plexus (18); supraoptic tract (6); brain nucleus (104); granule cell (9)
Aspect: zebrafish anatomy
Further genes annotated only to more specific terms: 750

Genes whose perturbation gives this phenotype, continued:
- lbhl: (increased amount) AB + MO1-lbhl ZDB-PUB-150523-5; (decreased amount) AB + MO1-lbhl ZDB-PUB-150523-5
- lee: (morphology) lee<m599/m599> (AB) ZDB-PUB-970210-22; (quality) lee<m599> (AB) ZDB-PUB-060503-2
- lef1: (decreased amount) lef1<zd11/zd11> ZDB-PUB-170825-4; (wholly posteriorized) WT + MO2-lef1 ZDB-PUB-070122-30
- lepa: (dorsal region physical object quality) WT + MO2-lepa ZDB-PUB-120802-10
- lepr: (decreased amount) lepr<sa12953/sa12953> ZDB-PUB-210709-10; (increased amount) lepr<sa12953/sa12953> ZDB-PUB-210709-10; (dorsal region physical object quality) WT + MO1-lepr ZDB-PUB-120802-10; 2 more
- let: (quality) let<m639> (AB) ZDB-PUB-060503-2
- lgi1a: (cell decreased amount) TU + MO2-lgi1a ZDB-PUB-100910-37
- lgi1b: (apoptotic) WT + MO1-lgi1b ZDB-PUB-111117-19; (decreased size) WT + MO1-lgi1b ZDB-PUB-111117-19
- lin28b: (decreased amount) lin28b<zf3291/zf3291> ZDB-PUB-191204-20; (decreased amount) lin28b<zf3292/zf3292> ZDB-PUB-191204-20
- lin9: (apoptotic) AB/TU + MO2-lin9 ZDB-PUB-090318-10; (apoptotic) AB/TU + MO1-lin9 ZDB-PUB-090318-10; (nucleus apoptotic) AB/TU + MO2-lin9 ZDB-PUB-090318-10
- llgl1: (decreased size) WT + MO1-llgl1 + MO4-tp53 ZDB-PUB-120702-2
- llgl2: (hydrocephalic) AB/TU + MO3-llgl2 ZDB-PUB-130403-12; (right side mislocalised) AB/TU + MO1-llgl2 ZDB-PUB-160615-2; (spatial pattern) AB/TU + MO1-llgl2 ZDB-PUB-160615-2; 1 more
- lmna: (apoptotic) WT + MO5-lmna ZDB-PUB-110512-13
- lmo2: (hemorrhagic) sd2Tg; y1Tg + MO1-lmo2 ZDB-PUB-130110-15
- lmo4la: (morphology) WT + MO1-lmo4a ZDB-PUB-061205-1
- lmx1bb (LIM homeobox transcription factor 1, beta b): (decreased size) lmx1bb<jj410/jj410> (AB) ZDB-PUB-070629-12
- lnc.cnib1: (decreased amount) lnc.cnib1<zf3099/+> ZDB-PUB-190528-12
- lnd: (quality) lnd<tf21a> ZDB-PUB-060503-2
- lnf: (quality) lnf<m551> (AB) ZDB-PUB-060503-2; (quality) lnf<m528> (AB) ZDB-PUB-060503-2
- lot: (quality) lot<m236> (AB) ZDB-PUB-060503-2
- loxa (lysyl oxidase a): (structure) WT + MO2-loxa ZDB-PUB-080512-9
- lpar3: (hemorrhagic) AB + MO2-lpar3 ZDB-PUB-121102-39
- lrp5: (morphology) WT + MO1-lrp5 ZDB-PUB-091023-18
- lrrk2: (has fewer parts of type neuron) AB + MO3-lrrk2 ZDB-PUB-160608-2; (has fewer parts of type dopaminergic neuron) AB + MO3-lrrk2 ZDB-PUB-160608-2; (monoamine oxidase activity increased magnitude) lrrk2<tud113/tud113> ZDB-PUB-210914-13; 3 more
- lsm7: (decreased size) WT + CRISPR1-lsm7 ZDB-PUB-220121-6
- ly6pge: (apoptotic process increased occurrence) WT + MO1-ly6pge + MO4-tp53 ZDB-PUB-171204-44
- lzic: (degenerate) WIK/AB + MO1-lzic ZDB-PUB-050607-10
- mafba: (macrophage decreased amount) mafba<uq4bh/uq4bh>; hkz015tTg/hkz015tTg; tsu11Tg/tsu11Tg ZDB-PUB-220921-16
- mafbb: (microglial cell decreased amount) mafbb<zf3556/zf3556> (AB) ZDB-PUB-210407-42; (decreased distribution) mafbb<zf3556/zf3556> (AB) ZDB-PUB-210407-42
- maj: (quality) maj<m506> (AB) ZDB-PUB-060503-2
- malat1: (absent) malat1<zf3250Tg/zf3250Tg> ZDB-PUB-190507-8
- maoa: (monoamine oxidase activity decreased process quality) mao<sa31732/+> ZDB-PUB-211214-12; (decreased distribution) mao<sa31732/sa31732> ZDB-PUB-211214-12; (decreased amount) mao<sa31732/+> ZDB-PUB-211214-12; 2 more
- mapk3 (mitogen-activated protein kinase 3): (cell population proliferation decreased process quality) WT + MO6-mapk3 ZDB-PUB-180418-3; (morphology) WT + MO5-mapk3 ZDB-PUB-120510-20
- marcksa: (morphology) WT + MO2-marcksa ZDB-PUB-110803-56; (morphology) WT + MO1-marcksa ZDB-PUB-110803-56; (morphology) WT + MO1-marcksa + MO4-tp53 ZDB-PUB-110803-56
- marcksb: (morphology) WT + MO1-marcksb ZDB-PUB-110803-56; (morphology) WT + MO2-marcksb ZDB-PUB-110803-56; (morphology) WT + MO3-marcksb ZDB-PUB-160825-7; 1 more
- marcksl1a: (morphology) WT + MO1-marcksl1a ZDB-PUB-160825-7
- marcksl1b: (morphology) WT + MO2-marcksl1b ZDB-PUB-160825-7; (cell mislocalised) WT + MO2-marcksl1b ZDB-PUB-160825-7
- masp1: (edematous) AB + MO4-masp1 + MO4-tp53 ZDB-PUB-170305-1; (edematous) AB + MO4-masp1 ZDB-PUB-170305-1
- maza: (morphology) WT + MO1-maza ZDB-PUB-120510-20
- mbnl1: (alternative mRNA splicing, via spliceosome disrupted) mbnl1<b1358/b1358> ZDB-PUB-210616-20; (alternative mRNA splicing, via spliceosome disrupted) mbnl1<b1359/b1359> ZDB-PUB-210616-20
- mbnl2: (malformed) WT + MO4-mbnl2 ZDB-PUB-110214-19; (malformed) WT + MO2-mbnl2 ZDB-PUB-110214-19; (malformed) WT + MO1-mbnl2 ZDB-PUB-110214-19; 1 more
- mcm2: (necrotic) mcm2<hi1244Tg> ZDB-PUB-060503-2; (necrotic) mcm2<hi3205Tg> ZDB-PUB-060503-2
- mcm3ap: (necrotic) mcm3ap<hi471Tg> ZDB-PUB-060503-2
- mcm7 (minichromosome maintenance complex component 7): (necrotic) mcm7<hi2936Tg> ZDB-PUB-060503-2; (necrotic) mcm7<hi1411Tg> ZDB-PUB-060503-2; (necrotic) mcm7<hi2704Tg> ZDB-PUB-060503-2
- mcoln1a: (apoptotic process increased occurrence) mcoln1a<hg82/hg82> ZDB-PUB-170428-2
- mcrs1: (decreased size) mcrs1<ck018/ck018> ZDB-PUB-160608-9
- mcu: (mitochondrion absent) mcu<w249a/w249a> ZDB-PUB-201002-211; (decreased amount) mcu<sh214/sh214> (AB) ZDB-PUB-190925-8
- mecp2: (neuron differentiation decreased occurrence) WT + MO2-mecp2 ZDB-PUB-150508-7; (Notch signaling pathway increased occurrence) WT + MO2-mecp2 ZDB-PUB-150508-7; (neuronal stem cell proliferative) WT + MO2-mecp2 ZDB-PUB-150508-7; 15 more
- med12: (morphology) AB + MO2-med12 ZDB-PUB-110914-17; (quality) med12<y81/y81> ZDB-PUB-060503-2; (quality) med12<ta76b/ta76b> ZDB-PUB-060503-2; 4 more
- med14 (mediator complex subunit 14): (quality) med14<m673/m673> (AB) ZDB-PUB-060503-2; (quality) med14<m628/m628> (AB) ZDB-PUB-060503-2
- med19b: (necrotic) med19b<hi1518Tg> ZDB-PUB-060503-2; (necrotic) med19b<hi1642Tg> ZDB-PUB-060503-2
- med23: (increased amount) cf2Tg + MO2-med23 ZDB-PUB-150108-7; (decreased amount) cf2Tg + MO1-med23 ZDB-PUB-150108-7; (decreased amount) cf2Tg + MO2-med23 ZDB-PUB-150108-7; 1 more
- mepcea: (degenerate) WT + MO1-mepcea ZDB-PUB-090511-6
- mettl3 (methyltransferase like 3): (mRNA (2'-O-methyladenosine-N6-)-methyltransferase activity decreased occurrence) mettl3<ihb306/ihb306> (AB) ZDB-PUB-171204-45; (mRNA (2'-O-methyladenosine-N6-)-methyltransferase activity decreased occurrence) mettl3<ihb307/ihb307> (AB) ZDB-PUB-171204-45
- mfb: (anterior region hemorrhagic) mfb<m75/m75> (AB) ZDB-PUB-970210-24; (quality) mfb<m75> (AB) ZDB-PUB-060503-2; (anterior region hemorrhagic) mfb<m381/m381> (AB) ZDB-PUB-970210-24; 3 more
- mfge8a: (increased amount) AB + MO1-mfge8a ZDB-PUB-230215-35; (increased distribution) AB + MO1-mfge8a ZDB-PUB-230215-35; (decreased amount) AB + MO1-mfge8a ZDB-PUB-230215-35; 1 more
- mfn2: (edematous) WT + MO1-mfn2 ZDB-PUB-101027-4
- mfsd2aa: (hydrocephalic) s896Tg + MO1-mfsd2aa ZDB-PUB-150526-2; (hemorrhagic) AB/TU + MO1-mfsd2aa ZDB-PUB-150526-2; (hydrocephalic) AB/TU + MO1-mfsd2aa ZDB-PUB-150526-2
- mgaa: (apoptotic) WT + MO1-mgaa ZDB-PUB-100105-40; (apoptotic) WT + MO3-mgaa ZDB-PUB-100105-40; (apoptotic) WT + MO2-mgaa ZDB-PUB-100105-40
- mgat1b: (decreased amount) mgat1b<ecu300/ecu300> (AB) ZDB-PUB-231125-2; (alpha-1,3-mannosylglycoprotein 2-beta-N-acetylglucosaminyltransferase activity decreased process quality) mgat1b<ecu300/ecu300> (AB) ZDB-PUB-231125-2
- mgr: (necrotic) mgr<m174> (AB) ZDB-PUB-060503-2
- mia2: (lysosome increased amount) mia2<mw91/mw91> ZDB-PUB-210114-16
- mib1: (gamma-aminobutyric acid signaling pathway decreased occurrence) mib1<hi904Tg/hi904Tg> ZDB-PUB-101018-27; (surface feature shape) mib1<hi904Tg/hi904Tg> ZDB-PUB-040708-1; (morphology) mib1<hi904Tg/hi904Tg> ZDB-PUB-020521-9; 16 more
- mig: (hemorrhagic) mig<m247/m247> (AB) ZDB-PUB-970210-24; (quality) mig<m247> (AB) ZDB-PUB-060503-2
- mir125b-1 (microRNA 125b-1): (cell dead) WT + MO1-mir125b-1 ZDB-PUB-090319-19
- mir155: (absent) mir155<sh610/sh610> ZDB-PUB-190416-4
- mir20b: (hemorrhagic) s883Tg + MO2-mir20b ZDB-PUB-200214-3
- mixl1: (quality) mixl1<s9/s9> ZDB-PUB-060503-2; (quality) mixl1<m425/m425> (AB) ZDB-PUB-060503-2
- miz: (shape) miz<m293/m293> (AB) ZDB-PUB-970210-22; (quality) miz<m293> (AB) ZDB-PUB-060503-2
- mkxa: (malformed) WT + MO1-mkxa + MO4-tp53 ZDB-PUB-091221-25; (malformed) WT + MO2-mkxa ZDB-PUB-091221-25
- mlc1: (fluid-filled) mlc1<fh328/fh328> ZDB-PUB-191123-3; (absent) mlc1<fh328/fh328> ZDB-PUB-191123-3
- mlk: (decreased size) mlk<tg2/tg2> ZDB-PUB-970210-32; (decreased size) mlk<tg2/tg2> ZDB-PUB-060503-2
- mmp14a (matrix metallopeptidase 14a (membrane-inserted)): (apoptotic) WT + MO4-mmp14a ZDB-PUB-080422-11; (morphology) WT + MO4-mmp14a ZDB-PUB-080422-11
- mmp14b: (apoptotic) WT + MO2-mmp14b ZDB-PUB-080422-11
- mnr: (degeneration) mnr<gl9> ZDB-PUB-081022-20
- mob4: (lacks all parts of type midbrain hindbrain boundary) WT + MO1-mob4 ZDB-PUB-230315-36; (lacks all parts of type midbrain hindbrain boundary) WT + CRISPR2-mob4 ZDB-PUB-230315-36
- mpc1: (decreased amount) TU + MO1-mpc1 ZDB-PUB-170412-6
- msi1b: (hypoplastic) knu3Tg + MO1-msi1b ZDB-PUB-120326-17
- mtrex: (decreased size) mtrex<j24e1/j24e1> (SJD/C32) ZDB-PUB-070625-3
- mur: (necrotic) mur<th257/th257> ZDB-PUB-060503-2
- mvp: (morphology) WT + MO3-mvp ZDB-PUB-120510-20
- mybbp1a: (necrotic) mybbp1a<hi1552Tg> ZDB-PUB-060503-2
- mybl2b: (necrotic) mybl2b<hi2561Tg> ZDB-PUB-060503-2
- mybpc1: (malformed) WT + MO2-mybpc1 ZDB-PUB-130805-21
- mylipa: (necrotic) mir<tm79d/tm79d> ZDB-PUB-970210-32; (necrotic) mir<tm79d/tm79d> ZDB-PUB-060503-2
- mynn: (increased distribution) mynn<ioz054Gt/ioz054Gt> ZDB-PUB-220622-19
- myo1d: (left/right pattern formation decreased process quality) myo1d<nce16c/nce16c> ZDB-PUB-240804-1
- myo1g: (left/right pattern formation decreased process quality) myo1g<nce18b/nce18b> ZDB-PUB-240804-1
- myrf (myelin regulatory factor): (decreased amount) myrf<ue70/ue70> (TL) ZDB-PUB-210922-24
- naca: (necrotic) naca<hi5Tg> ZDB-PUB-060503-2
- nbas: (necrotic) WT + MO2-nbas ZDB-PUB-110119-26; (necrotic) WT + MO1-nbas ZDB-PUB-110119-26
- ncapg2: (mitotic cell cycle process disrupted) WT + MO1-ncapg2 ZDB-PUB-190105-10; (mitotic cell cycle process disrupted) WT + CRISPR1-ncapg2 ZDB-PUB-190105-10
- ncbp2: (necrotic) ncbp2<hi1579Tg> ZDB-PUB-060503-2
- ndc80: (necrotic) ndc80<hi2080Tg> ZDB-PUB-060503-2; (necrotic) ndc80<hi2857Tg> ZDB-PUB-060503-2
- nde1: (increased amount) nde1<zf3784/zf3784> (TU) ZDB-PUB-220305-9; (loose) nde1<zf3784/zf3784> (TU) ZDB-PUB-220305-9
- ndr2: (quality) ndr2<tf219/tf219> ZDB-PUB-060503-2; (morphology) ndr2<m294/m294> (AB) ZDB-PUB-970210-22; (quality) ndr2<m294/m294> (AB) ZDB-PUB-060503-2; 7 more
- neb: (decreased size) neb<sa906/sa906> ZDB-PUB-180601-1
- neflb (neurofilament light chain b): (structure) AB + MO1-neflb ZDB-PUB-181221-6; (structure) AB + MO1-neflb + MO4-tp53 ZDB-PUB-181221-6
- nek1: (hydrocephalic) WT + MO1-nek1 ZDB-PUB-170214-152
- nel: (quality) nel<m728> (AB) ZDB-PUB-060503-2
- neo1a: (morphology) AB + CRISPR1-neo1a + CRISPR2-neo1a ZDB-PUB-190811-5; (structure) WT + MO1-neo1a ZDB-PUB-040415-3; (morphology) AB + MO2-neo1a ZDB-PUB-190811-5; 2 more
- neo1b (neogenin 1b): (morphology) AB + CRISPR1-neo1b + CRISPR2-neo1b ZDB-PUB-190811-5
- nes: (decreased size) AB + MO1-nes ZDB-PUB-100223-59; (hydrocephalic) AB + MO1-nes ZDB-PUB-100223-59; (hydrocephalic) AB + MO2-nes ZDB-PUB-100223-59; 1 more
- neu1: (increased amount) neu1<zf3377/zf3377> (RW) ZDB-PUB-200721-3; (increased amount) neu1<zf3377/zf3377> ZDB-PUB-210701-5; (decreased amount) neu1<zf3377/zf3377> ZDB-PUB-210701-5; 2 more
- nf1a: (increased amount) nf1a<zf3453a/zf3453a>; zf3453Tg (AB) ZDB-PUB-201208-50; (glioblastoma present) nf1a<zf3453a/zf3453a>; zf3453Tg (AB) ZDB-PUB-201208-50; (decreased amount) nf1a<zf3453a/zf3453a>; zf3453Tg (AB) ZDB-PUB-201208-50; 3 more
- nifk: (necrotic) nifk<hi2827bTg> ZDB-PUB-060503-2; (necrotic) nifk<hi1581Tg> ZDB-PUB-060503-2; (necrotic) nifk<hi4003aTg> ZDB-PUB-060503-2
- nipblb: (decreased size) AB + MO3-nipblb ZDB-PUB-131119-22
- nipsnap1 (nipsnap homolog 1 (C. elegans)): (decreased amount) WT + CRISPR1-nipsnap1 + CRISPR2-nipsnap1 + CRISPR3-nipsnap1 ZDB-PUB-190416-9; (apoptotic process increased occurrence) WT + CRISPR1-nipsnap1 + CRISPR2-nipsnap1 + CRISPR3-nipsnap1 ZDB-PUB-190416-9; (decreased amount) nipsnap1<sa14357/sa14357> ZDB-PUB-190416-9
- nkap: (necrotic) nkap<hi2991Tg> ZDB-PUB-060503-2; (necrotic) nkap<hi1477Tg> ZDB-PUB-060503-2
- nkx3-1: (hemorrhagic) nkx3-1<ca116/ca116> ZDB-PUB-240430-3; (pericyte decreased amount) nkx3-1<ca116/ca116> ZDB-PUB-240430-3
- nlrc3l: (neutrophil mislocalised) nlrc3l<st73/st73> ZDB-PUB-140130-1; (lacks all parts of type macrophage) nlrc3l<st73/st73>; gl22Tg ZDB-PUB-140130-1; (has extra parts of type neutrophil) nlrc3l<st73/st73> ZDB-PUB-140130-1; 4 more
- noc3l: (necrotic) noc3l<hi3783Tg> ZDB-PUB-060503-2; (necrotic) noc3l<hi1019Tg> ZDB-PUB-060503-2
- nol10: (quality) nol10<hi2806Tg> ZDB-PUB-060503-2
- nolc1: (hypoplastic) WT + MO1-nolc1 + MO2-nolc1 ZDB-PUB-120202-16; (apoptotic) WT + MO1-nolc1 + MO2-nolc1 ZDB-PUB-120202-16
- nomo: (decreased amount) nomo<zf3952/zf3952> ZDB-PUB-240123-5; (increased amount) nomo<zf3952/zf3952> ZDB-PUB-240123-5; (decreased mass) nomo<zf3952/zf3952> ZDB-PUB-240123-5; 5 more
- nono (non-POU domain containing, octamer-binding): (decreased size) WT + MO1-nono ZDB-PUB-151109-1
- nop56: (apoptotic process increased process quality) nop56<sa12582/sa12582> ZDB-PUB-220827-10; (quality) nop56<hi3101Tg> ZDB-PUB-060503-2; (spatial pattern) nop56<sa12582/sa12582> ZDB-PUB-220827-10
- nop58: (quality) nop58<hi3118Tg> ZDB-PUB-060503-2
- nos1: (decreased amount) nos1<sh336/sh336> ZDB-PUB-170928-4; (increased amount) nos1<sh336/sh336> ZDB-PUB-170928-4; (nitric oxide mediated signal transduction decreased occurrence) nos1<sh336/sh336> ZDB-PUB-170928-4; 1 more
- nos2b: (decreased amount) nos2b<sou2/sou2> (AB) ZDB-PUB-201120-152; (decreased width) nos2b<sou2/sou2> (AB) ZDB-PUB-201120-152; (decreased weight) nos2b<sou2/sou2> (AB) ZDB-PUB-201120-152
- nostrin: (hemorrhagic) y1Tg + MO3-nostrin ZDB-PUB-120706-13
- nova1: (morphology) WT + MO1-nova1 ZDB-PUB-200403-141
- npas4a: (apoptotic process increased process quality) WT + MO1-npas4a ZDB-PUB-141230-20
- npas4l: (increased amount) npas4l<la1164/la1164> ZDB-PUB-171007-6
- npc1: (morphology) WT + MO1-npc1 ZDB-PUB-121005-16; (decreased size) npc1<hg37/hg37> (EKW) ZDB-PUB-210317-6
- npc2.1: (decreased amount) npc2.1<y536/y536> (EKW) ZDB-PUB-210317-6; (increased amount) npc2.1<waw302/waw302> (TL) ZDB-PUB-210515-9; (decreased size) npc2.1<y536/y536> (EKW) ZDB-PUB-210317-6; 4 more
- nphp4: (hydrophilic) WT + MO1-nphp4 + MO4-tp53 ZDB-PUB-110602-26; (hydrophilic) WT + MO3-nphp4 + MO4-tp53 ZDB-PUB-110602-26
- npy: (increased amount) npy<kgs2/kgs2> ZDB-PUB-200422-23; (increased amount) npy<kgs1/kgs1> ZDB-PUB-200422-23
- nr2f1a: (decreased size) nr2f1a<sud21/sud21> ZDB-PUB-240124-11
- nr2f1b: (decreased size) nr2f1b<sud22/sud22> ZDB-PUB-240124-11
- nr2f2: (decreased size) nr2f2<sud23/sud23> ZDB-PUB-240124-11
- nr3c1: (decreased size) WT + MO3-nr3c1 ZDB-PUB-110317-12; (decreased size) WT + MO2-nr3c1 ZDB-PUB-110317-12
- nr4a2a: (decreased amount) nr4a2a<ot511/ot511> ZDB-PUB-241014-1
- nr4a2b: (increased amount) nr4a2b<ot512/ot512> ZDB-PUB-241014-1; (neuron apoptotic) WT + MO3-nr4a2b ZDB-PUB-081001-15
- nrp1a: (vasculature development process quality) WT + MO4-tp53 + MO8-nrp1a ZDB-PUB-170214-76; (hemorrhagic) WT + MO4-tp53 + MO8-nrp1a ZDB-PUB-170214-76; (vasculature development process quality) WT + MO2-nrp1a + MO4-tp53 ZDB-PUB-170214-76; 1 more
- nsd2: (increased size) WT + MO1-nsd2 ZDB-PUB-101018-30
- nsfb: (necrotic) nsfb<au18/au18> (AB) ZDB-PUB-151201-3; (necrotic) nsfb<au13/au13> ZDB-PUB-151201-3
- nts: (absent) nts<biu18/biu18> ZDB-PUB-190429-8
- nudc: (hydrocephalic) AB + MO1-nudc ZDB-PUB-151226-2
- nup107: (decreased size) nup107<tsu068Gt/tsu068Gt> ZDB-PUB-140513-356
- nup205: (necrotic) nup205<hi2352Tg> ZDB-PUB-060503-2; (necrotic) nup205<hi2992Tg> ZDB-PUB-060503-2; (necrotic) nup205<hi2720Tg> ZDB-PUB-060503-2; 1 more
- nup214: (increased amount) AB/TU + MO1-nup214 ZDB-PUB-190613-3; (increased amount) AB/TU + MO2-nup214 ZDB-PUB-190613-3
- nup88: (apoptotic process increased occurrence) nup88<sa2206/sa2206> (AB) ZDB-PUB-181215-9
- ocrl: (decreased size) ocrl<umc5Tg/umc5Tg> ZDB-PUB-120111-6; (decreased size) WT + MO1-ocrl ZDB-PUB-120111-6; (hydrocephalic) WT + MO2-ocrl ZDB-PUB-120612-1; 1 more
- odad4: (hydrocephalic) WT + MO1-odad4 ZDB-PUB-150411-2
- ofd1: (hydrocephalic) WT + MO1-ofd1 ZDB-PUB-081031-7
- ogg1: (atrophied) WT + MO1-ogg1 ZDB-PUB-131029-13; (axon extension disrupted) WT + MO1-ogg1 ZDB-PUB-131029-13; (innervation disrupted) WT + MO1-ogg1 ZDB-PUB-131029-13; 4 more
- olfm1a: (degenerate) WT + MO1-olfm1a ZDB-PUB-080801-19
- oma1: (structure) AB + MO1-oma1 ZDB-PUB-150916-18
- opa1: (increased size) opa1<muz123/+> ZDB-PUB-230822-51
- oprd1a: (decreased amount) AB + MO1-oprd1a ZDB-PUB-180106-1
- oprd1b: (decreased amount) AB + MO1-oprd1b ZDB-PUB-180106-1
- oprm1: (mitotic cell cycle increased process quality) WT + MO1-oprm1 ZDB-PUB-130201-17; (decreased amount) AB + MO1-oprm1 ZDB-PUB-180106-1
- otpb: (decreased size) WT + MO3-otpb ZDB-PUB-070513-14
- otud6b (OTU deubiquitinase 6B): (absent) otud6b<ihb2020704/ihb2020704> (AB) ZDB-PUB-210630-4
- oxt: (absent) oxt<wz13/wz13>; zf3019Tg ZDB-PUB-181009-4
- pabpc1a (poly(A) binding protein, cytoplasmic 1a): (quality) pabpc1a<hi3202bTg> ZDB-PUB-060503-2
- pacs1a: (hydrocephalic) WT + MO1-pacs1a ZDB-PUB-080422-5
- pacs2: (hydrocephalic) WT + MO1-pacs2 ZDB-PUB-080422-5
- pacsin1b: (edematous) AB + MO2-pacsin1b ZDB-PUB-121206-35; (edematous) AB + MO3-pacsin1b ZDB-PUB-121206-35
- paf: (quality) paf<m405> (AB) ZDB-PUB-060503-2
- pafah1b1a: (decreased size) WT + MO1-pafah1b1a ZDB-PUB-090807-21; (morphology) WT + MO1-pafah1b1a ZDB-PUB-090807-21; (decreased size) WT + MO2-pafah1b1a ZDB-PUB-090807-21; 1 more
- pafah1b1b: (cell necrotic) WT + MO1-pafah1b1b ZDB-PUB-090807-21; (decreased size) WT + MO1-pafah1b1b ZDB-PUB-090807-21
- pagr1: (morphology) WT + MO1-pagr1 ZDB-PUB-120510-20
- pak2a: (hemorrhagic) WIK + MO2-pak2a + MO3-pak2a ZDB-PUB-070629-9
- pals1a (protein associated with LIN7 1, MAGUK p55 family member a): (morphology) pals1a<m520/m520> (AB) ZDB-PUB-970210-22; (midsagittal plane absent) pals1a<m520/m520> ZDB-PUB-180615-13; (shape) pals1a<m227/m227> (AB) ZDB-PUB-970210-22; 5 more
- pam: (hydrocephalic) pam<mbg5/mbg5> ZDB-PUB-180316-2
- pank2 (pantothenate kinase 2): (unstructured) AB + MO1-pank2 ZDB-PUB-151019-5; (morphology) AB + MO1-pank2 ZDB-PUB-151019-5
- panx1a: (microglial cell decreased amount) hdb2Tg + MO2-panx1a ZDB-PUB-160720-8
- pard3ab: (malformed) WT + MO1-pard3ab ZDB-PUB-070330-43; (hydrocephalic) AB + MO1-pard3ab ZDB-PUB-100211-20; (edematous) s843Tg; sd2Tg + MO1-pard3ab ZDB-PUB-170810-5
- park7: (decreased amount) park7<zf3397/zf3397> ZDB-PUB-200830-6; (absent) park7<ub2000/ub2000> ZDB-PUB-211230-3; (decreased amount) park7<ub2000/ub2000> ZDB-PUB-190621-5; 3 more
- parlb: (decreased amount) parlb<ot510/+> ZDB-PUB-210307-12; (decreased amount) parlb<ot510/ot510> ZDB-PUB-210307-12; (increased amount) parlb<ot510/+> ZDB-PUB-210307-12; 1 more
- pax2a: (quality) pax2a<ty22b/ty22b> ZDB-PUB-060503-2; (quality) pax2a<th44/th44> ZDB-PUB-060503-2; (lacks all parts of type midbrain hindbrain boundary) pax2a<tu29a/tu29a> ZDB-PUB-980916-4; 7 more
- pbx4: (quality) pbx4<b557/b557> ZDB-PUB-060503-2
- pcdh19: (disorganized) WT + MO2-pcdh19 ZDB-PUB-090727-4; (disorganized) WT + MO1-pcdh19 ZDB-PUB-090727-4
- pcf11: (necrotic) pcf11<vbc8/vbc8> ZDB-PUB-190302-2
- pcgf5a (polycomb group ring finger 5a): (decreased size) WT + MO1-pcgf5a ZDB-PUB-240327-8
- pcm1: (hydrocephalic) TL + MO1-pcm1 ZDB-PUB-120709-4
- pcsk7: (immature) AB + MO1-pcsk7 ZDB-PUB-131202-1; (morphology) AB + MO1-pcsk7 ZDB-PUB-131202-1
- pcsk9: (decreased amount) pcsk9<tpu8/tpu8> (AB) ZDB-PUB-210629-16; (decreased amount) pcsk9<tpu7/tpu7> (AB) ZDB-PUB-210629-16
- pdcd11: (macrophage vacuolated) pdcd11<zf3478/zf3478>; gl22Tg ZDB-PUB-200728-20; (macrophage increased amount) pdcd11<zf3478/zf3478>; gl22Tg ZDB-PUB-200728-20; (microglial cell decreased amount) pdcd11<zf3478/zf3478> ZDB-PUB-200728-20; 8 more
- pdcd2: (necrotic) WT + MO2-pdcd2 ZDB-PUB-120718-38
- pdcd7 (programmed cell death 7): (necrotic) pdcd7<hi1722Tg> ZDB-PUB-060503-2
- pde1a: (hydrocephalic) WT + MO3-pde1a ZDB-PUB-140513-205; (hydrocephalic) WT + MO1-pde1a ZDB-PUB-140513-205; (hydrocephalic) WT + MO2-pde1a ZDB-PUB-140513-205
- pdgfra: (hydrocephalic) pdgfra<smh1300Gt/smh1300Gt> (TU) ZDB-PUB-170209-18
- pec: (necrotic) pec<m312> (AB) ZDB-PUB-060503-2
- pes1: (quality) pes<hi2Tg> (AB) ZDB-PUB-060503-2
- pet: (necrotic) pet<tm65> ZDB-PUB-060503-2
- pgap3: (decreased size) AB + MO1-pgap3 + MO4-tp53 ZDB-PUB-200731-13; (degeneration) AB + MO1-pgap3 + MO4-tp53 ZDB-PUB-200731-13
- pgrmc2: (decreased amount) pgrmc2<ecu10/ecu10> ZDB-PUB-190714-8
- phf5a: (necrotic) phf5a<hi3245Tg> ZDB-PUB-060503-2; (necrotic) phf5a<hi1373Tg> ZDB-PUB-060503-2
- phox2bb: (decreased amount) upo290Tg + MO1-phox2bb (AB/TU) ZDB-PUB-131218-22
- pi4kaa: (necrotic) WT + MO1-pi4kaa ZDB-PUB-091120-17
- pik3r4: (hydrocephalic) AB + MO1-pik3r4 + MO4-tp53 ZDB-PUB-161125-3; (hydrocephalic) AB + MO1-pik3r4 ZDB-PUB-161125-3
- pikfyve: (vacuolated) pikfyve<cq92/cq92> (AB) ZDB-PUB-210429-6
- pink1: (decreased amount) pink1<zf3398/zf3398> ZDB-PUB-200830-6; (proliferative region increased size) WT + MO5-pink1 ZDB-PUB-130313-12; (apoptotic) AB + MO1-pink1 + MO2-pink1 ZDB-PUB-080826-16; 1 more
- pio: (decreased size) pio<tb202/tb202> ZDB-PUB-970210-29; (decreased size) pio<tk17/tk17> ZDB-PUB-970210-29; (decreased size) pio<ts41/ts41> ZDB-PUB-970210-29; 2 more
- pip5k1ca: (decreased size) WT + CRISPR1-pip5k1ca ZDB-PUB-230716-37; (decreased size) WT + CRISPR3-pip5k1ca ZDB-PUB-230716-37; (decreased size) WT + CRISPR2-pip5k1ca ZDB-PUB-230716-37
- pitpnc1a: (absent) pitpnc1a<u506/u506> (AB/TL) ZDB-PUB-180809-7; (decreased amount) pitpnc1a<u506/+> (AB/TL) ZDB-PUB-180809-7
- pkd1a: (hydrocephalic) WT + MO1-pkd1a ZDB-PUB-100330-18
- pkd2: (hydrocephalic) WT + MO3-pkd2 ZDB-PUB-110719-12; (hydrocephalic) WT + MO6-pkd2 ZDB-PUB-080422-5; (hydrocephalic) WT + MO10-pkd2 ZDB-PUB-070330-10; 5 more
- pkn2a: (edematous) WT + MO1-pkn2a ZDB-PUB-151109-1
- pknox1.1: (morphology) WT + MO1-pknox1.1 ZDB-PUB-040109-2; (apoptotic) WT + MO2-pknox1.1 ZDB-PUB-040109-2; (morphology) WT + MO2-pknox1.1 ZDB-PUB-040109-2
- pkt: (shape) pkt<m288/m288> (AB) ZDB-PUB-970210-22
- pla2g6: (malformed) TL + MO1-pla2g6 + MO4-tp53 ZDB-PUB-180119-5; (decreased amount) TL + MO1-pla2g6 + MO4-tp53 ZDB-PUB-180119-5
- plcd1a: (decreased size) plcd1a<zju109Tg> ZDB-PUB-170906-6
- plk1: (necrotic) plk1<hi1856Tg> ZDB-PUB-060503-2; (structure) TU + MO1-plk1 ZDB-PUB-100719-49
- plod3: (quality) plod3<ts286/ts286> ZDB-PUB-060503-2; (quality) plod3<tz290/tz290> ZDB-PUB-060503-2; (quality) plod3<tv205a/tv205a> ZDB-PUB-060503-2
- plpbp: (synaptic signaling ictal) plpbp<ot101/+>; plpbp<ot102/+> ZDB-PUB-190123-4
- plxna1a: (hydrocephalic) AB/TL + MO2-plxna1a ZDB-PUB-210601-8; (decreased size) AB/TL + MO2-plxna1a ZDB-PUB-210601-8
- pnpo: (structure, cavities) AB + MO1-pnpo ZDB-PUB-191017-6; (action potential increased frequency) pnpo<s3028/s3028> ZDB-PUB-210605-3; (action potential increased occurrence) pnpo<s3028/s3028> ZDB-PUB-210605-3; 1 more
- poc1b: (decreased size) AB + MO3-poc1b ZDB-PUB-150719-2
- pogza: (decreased size) WT + MO1-pogza ZDB-PUB-151109-1; (edematous) WT + MO1-pogza ZDB-PUB-151109-1
- pola1: (necrotic) pola1<hi1146Tg> ZDB-PUB-060503-2
- pold1: (degenerate) pold1<th5b/th5b> ZDB-PUB-970210-16; (degenerate) pold1<ta53c/ta53c> ZDB-PUB-970210-16; (degenerate) pold1<tu255e/tu255e> ZDB-PUB-970210-16; 7 more
- pole2: (necrotic) pole2<hi783Tg> ZDB-PUB-060503-2; (necrotic) pole2<hi1703Tg> ZDB-PUB-060503-2
- polg: (decreased amount) polg<sa9574/sa9574> ZDB-PUB-210121-11
- polr1a: (morphology) polr1a<hi3639Tg/hi3639Tg> ZDB-PUB-150429-13; (quality) polr1a<sa1376/sa1376> (TL) ZDB-PUB-120207-1; (decreased size) polr1a<hi3639Tg/hi3639Tg> ZDB-PUB-150429-13
- polr1d: (necrotic) polr1d<hi2393Tg> ZDB-PUB-060503-2
- polr1f: (necrotic) polr1f<hi2573aTg> ZDB-PUB-060503-2; (morphology) polr1f<hi2573aTg/hi2573aTg> ZDB-PUB-040708-1
- polr2b: (necrotic) polr2b<hi2635Tg> ZDB-PUB-060503-2
- pomca: (decreased amount) pomca<ihb411/ihb411> ZDB-PUB-190627-11; (increased amount) pomca<ihb410/ihb410> ZDB-PUB-190627-11
- pomgnt2: (decreased volume) WT + MO1-pomgnt2 ZDB-PUB-120927-4
- popdc1: (malformed) WT + MO2-popdc1 ZDB-PUB-121010-19; (malformed) WT + MO1-popdc1 ZDB-PUB-121010-19
- pou1f1: (quality) pou1f1<t21379/t21379> ZDB-PUB-060503-2; (quality) pou1f1<t22072/t22072> ZDB-PUB-060503-2
- pou5f3: (quality) pou5f3<hi349Tg> ZDB-PUB-060503-2
- ppm1kb: (malformed) AB + MO1-ppm1kb ZDB-PUB-070330-30; (malformed) AB + MO2-ppm1kb ZDB-PUB-070330-30
- ppp1r10: (necrotic) ppp1r10<hi694Tg> ZDB-PUB-060503-2
- ppp1r12a: (necrotic) ppp1r12a<hi2653Tg> ZDB-PUB-060503-2; (surface feature shape) ppp1r12a<hi2653Tg/hi2653Tg> ZDB-PUB-040708-1
- ppp4ca: (morphology) WT + MO5-ppp4ca ZDB-PUB-120510-20
- prkci: (morphology) prkci<m567/m567> (AB) ZDB-PUB-970210-22; (shape) prkci<m129/m129> (AB) ZDB-PUB-970210-22; (quality) prkci<m129/m129> (AB) ZDB-PUB-060503-2; 4 more
- prl (prolactin): (apoptotic) WT + MO1-prl ZDB-PUB-081203-14
- prmt8b: (malformed) WT + MO2-prmt8b ZDB-PUB-130416-8; (malformed) WT + MO1-prmt8b ZDB-PUB-151216-1; (neuron decreased amount) WT + MO2-prmt8b ZDB-PUB-130416-8; 3 more
- prnprs3: (malformed) WT + MO1-prnprs3 ZDB-PUB-090318-9; (malformed) WT + MO2-prnprs3 ZDB-PUB-090318-9
- prokr1b: (increased amount) prokr1b<ct814/ct814> ZDB-PUB-200508-5
